Phenotype: spiracular histoblast nest abdominal 7
Species: Drosophila melanogaster
Database: FlyBase phenotype annotations (phenotypic class, or the anatomical structure affected)
Description: Histoblast nest of abdominal segment 7. It forms an attachment between the epidermis and the spiracle in the larva (Hartenstein, 1993) and generates the spiracle and perispiracular epidermis of the adult during metamorphosis (Ninov et al., 2007).
Identifier: FBbt:00001833
Parent terms: is a spiracular histoblast nest abdominal; part of larval abdominal segment 7

Genes whose perturbation gives this phenotype (1):
- Egfr (Epidermal growth factor receptor): Egfr<f7> PMID:28306127; Egfr<top-CA> PMID:28306127
